Disease: agammaglobulinemia 6
Species: Rattus norvegicus
Database: Alliance of Genome Resources disease annotations
Description: An agammaglobulinemia that has material basis in homozygous mutation in the CD79B gene on chromosome 17q23.
Identifier: DOID:0081138
Synonyms: Agammaglobulinemia 6, Autosomal Recessive; AGAMMAGLOBULINEMIA, AUTOSOMAL RECESSIVE, DUE TO CD79B DEFECT; AGM6
Parent terms: is a autosomal recessive disease; is a agammaglobulinemia
Evidence codes: IEA electronic annotation

Associated genes (1):
- Cd79b (CD79b molecule): implicated via orthology, IEA based on CD79B (Hsa)
